# TG(20:4(5Z,8Z,11Z,14Z)/22:2(13Z,16Z)/18:3(9Z,12Z,15Z))

Organism: Homo sapiens
Source: Harmonizome dataset HMDB Metabolites of Enzymes
Set type: metabolite
Association: protein-metabolite associations by manual literature curation
Measurement: association by literature curation

Genes (34):
APOA1, APOA4, APOA5, APOB, APOC3, APOE, CD36, CEL, CES1, CETP, CPT1A, CPT1B, CPT2, DGAT1, DGAT2, LIPA, LIPC, LIPE, LIPF, LIPG, LPL, MGLL, MOGAT1, MOGAT2, MOGAT3,
MTTP, P4HB, PLB1, PNLIP, PNLIPRP1, PNLIPRP2, PNPLA3, PNPLA4, SLC27A1

Link: http://www.hmdb.ca/metabolites/HMDB54236
